SCC9
Homo sapiens, Harmonizome dataset DepMap CRISPR Gene Dependency

Link: https://depmap.org/portal/cell_line/ACH-000181
Set type: cell line
Association: gene-cell line associations by sensitivity of cell line to gene knockdown
Measurement: relative cell proliferation

Genes (1338):
SMCO2, RUSC2, STK38L, ARHGEF39, RECK, TMEM8B, FAM221B, REP15, ADGRL4, CD72, LRFN5, ZNF257, JCHAIN, MEI4, CIMIP2B, DEUP1, NEK10, GCA, LRRC3B, TXNDC11, GBA2, UNC13B, CCL21, GALT, MSMP,
ADD3, MELK, CHMP2B, TMEM171, SPATA31G1, GULP1, CYSLTR1, TMED7, ADAM2, FBXL3, FAN1, MANSC4, NPR2, HRH4, RNF180, CA9, IL31RA, PLCB1, LRRN1, PRR9, NEDD4, CLTA, SGCB, DYDC2, GLIPR2,
ANGPTL5, ADPRM, SPATA31F1, GNE, MIA2, EIF2AK2, PTHLH, PROKR2, PIBF1, ABHD17B, SETMAR, ZNF33A, RNF38, RRM2B, CREB3, IFT81, PLCL2, MPPED2, ERGIC2, DSEL, ZNF569, ZBTB14, FAM111B, RAP1GDS1, SP110,
PARP8, IFT88, FBXL20, PNLIPRP3, EPHA6, AFTPH, ATOSB, MTMR10, SPIN4, KLHL42, SIT1, METTL9, ZNF362, TLR6, MITD1, CEP162, PDE7A, ITGB1BP1, HINT2, PPP3R1, CSRP1, WDR41, CDK14, ARID3C, CCDC175,
ABLIM1, RASSF8, CD2, TATDN2, C17orf78, SPAG8, ITPR2, RRAGB, P2RY10, RFESD, SEC31A, HIBCH, PRKAG2, CSNK2A2, FASTKD3, CLXN, DHRS7C, MAPK10, EFCAB13, CCDC38, SETD4, RWDD1, ZFAND1, EDDM3A, DNAI1,
CCDC102B, GMFB, AGK, ABCA12, INPP1, YIPF1, C12orf71, ARL5A, NANP, PDE6H, STAU1, PRAME, PPFIBP1, OAT, GIPC2, OCIAD2, MAEL, LIPN, ZNF654, COMMD10, IL11RA, ITGB3BP, SLC7A13, BMAL2, ZBTB41,
ATG7, TRIM23, RNASE7, NSFL1C, ZNF385D, TMEM68, ZNF804B, CNIH1, G6PC1, TCP11L2, SAT1, TMCO2, RAD18, CCIN, ITGB1BP2, TESK1, ZNF432, EDEM2, CYP2C8, CEACAM7, PAM, CLEC9A, TSTD2, CEACAM4, FAM217A,
LCA5L, ZNF615, MPI, LPCAT2, ZDHHC17, MAP1LC3B2, GTF2A1L, CRIP3, LIN7A, TBC1D9, XKR3, PSMC3IP, TLR4, TRMT11, UBE2E2, CERS5, ZNF30, EPGN, DDI2, SLF1, PTGR2, POLB, RNF182, TAS2R8, TRIM69,
CKAP2, C4BPB, YIPF4, XPC, LMNTD1, SAXO6, ZNF222, ZNF483, ZNF620, C16orf89, OLFML1, MAK, TTC8, C12orf75, SEC23IP, TPM2, GCNT4, SOCS4, ZNF280B, RAB41, E2F5, ALG10, AKR1C2, ZNF652, SPAM1,
PHF24, TAS2R42, GNB4, KRTAP4-5, TM9SF3, SLC41A2, SAR1A, LRIF1, KIAA0753, ZNF404, SAT2, ECM2, PRKACB, NPHS2, BLZF1, ZNF578, LRRC4C, PCYOX1L, KRT9, CD180, PBDC1, CCDC146, PICALM, PHKG1, NTMT2,
PRKCB, NOSTRIN, TMEM182, PLBD1, SYNRG, SLC25A18, SPATA22, IFI44L, KRT10, UBE2J1, KPTN, SH3BGRL2, ASPDH, ALDH1L2, DCANP1, ZC3H11D, CLCA4, RAB3IP, CCL19, TULP2, SDCBP, PIGO, BCL2L13, CRYZ, FAM133A,
PPP3CB, EEIG2, ACOD1, SMYD1, PEAK1, SLC36A4, FSBP, SMARCAL1, MTERF2, PLPP1, GPCPD1, CARNMT1, XKR9, MAPK8, IL13RA1, PLOD2, ZFYVE16, BSDC1, ARL14EPL, LBHD1, SP140, SLC25A40, MOCS2, HMGB4, CARD8,
EZH1, DDX50, HDHD5, ZNF223, ARMC1, KRT24, ARSK, ZC2HC1A, PCGF2, PLEKHA3, SPMIP7, CRIPT, FRRS1L, TIMP4, PSG11, CISD2, BCL7C, APIP, RGS13, NHLRC3, KRT23, SETBP1, EMID1, ZCCHC17, SVIP,
ZNF354C, HMGXB4, PDE4B, KIAA0825, SLCO6A1, COCH, CEP89, KRT26, ZNF529, KRTAP9-9, CEP126, CLTRN, PDCL2, DPYS, EPO, GBE1, OOSP2, ZNF790, ZNF436, ZNF426, MAGEB2, HYAL4, CPXCR1, ZFAND6, STAT5B,
CNTFR, SMIM8, FXYD4, TMPRSS2, CYP3A43, EIF2A, RIPK4, PIWIL3, TRMO, GLIPR1, KDELR2, MYOM1, APLN, CXCL17, LAYN, GAB4, KRT222, ATG5, TNFSF13, CYP27C1, C18orf32, RADX, IFNA8, CXCL9, THAP9,
ZNF736, SMARCA1, AZI2, SCGB2A1, ADAM20, KRT13, ZNF485, MCPH1, SLC35A1, S100G, ZCCHC24, FBXO6, TPPP3, ZNF708, UBE2D1, SLTM, BTN3A3, STX8, BKGD, ZFAND4, KLHL31, RO60, FNDC7, FAM220A, TTC19,
SLC9A9, FNBP1L, THRA, LRRC36, CFAP36, ZNF74, CAP2, IFI35, ASAH1, MOB3B, EDEM3, CLTCL1, FAM162A, ZBTB33, CAGE1, MOCOS, NQO1, IRAK1, CPNE1, ZNF112, LRP12, DSPP, ITGA1, PHF3, C7,
TPD52, ABRACL, BTLA, RHBDL3, IL36R, ALB, TRMT1, HSPBAP1, TMPPE, TAS2R13, CSF3, C2orf80, C9orf153, WDR45B, NKIRAS2, TMEM232, TTC33, ARHGEF9, GBP1, SELENOK, PPIP5K2, MS4A3, SLC30A5, OCIAD1, CBX3,
ETAA1, SLC7A9, ARL8B, MAP3K7, APPL1, TCEAL1, UBE2V2, THUMPD3, SNTG1, ELOVL7, STOML2, ZNF839, SNTN, PJA2, MAGEB1, PRODH, SULT2A1, PPP1R15A, FOXN1, FBXO47, ZNF474, ITPRIPL1, SEC24A, TMBIM6, CEP290,
RNF167, TMEM248, HMOX2, IFNA10, RPRD1A, RLIG1, ABCG1, FCER1A, BST1, KIAA1549L, AARSD1, RAB5A, SGCG, CD86, FABP2, TC2N, ZNF526, HACD4, IL13RA2, SAFB, RHOB, WDR5B, CERS1, CCL7, PLPPR5,
MPIG6B, APLNR, TAAR2, KRT20, CCL27, CNTD1, PTGES3, CCNE2, RALGPS1, EPS15L1, KRT38, MMP16, MXD1, DLG3, TMEFF1, VSTM2A, RWDD3, KTN1, LRRC7, BOLL, ZSCAN10, SLC35F5, MCF2L2, GSTA3, ZNF730,
LMOD1, PIK3R1, TAS2R46, SIGMAR1, SSPN, GPX8, TMEM38A, IQGAP2, GPR37, CHUK, WDR93, TNFSF11, PMCH, BABAM2, ASPH, PSG1, AMPD1, ARSH, RBM7, GARNL3, BNIP3, CDIP1, TAAR1, TSPAN16, ZNF480,
DNAJB4, CYBB, CFHR5, CCDC63, ORMDL3, PANK2, ABHD10, PLEKHH3, TOMM6, GTF2I, ZDHHC8, SPZ1, DNAJC7, EYA3, SLCO4C1, BEX4, BBS2, PHTF2, SUCLG1, NANOGNB, CANX, TMEM144, DEPDC7, PTPN2, ATG10,
CWC27, SNX6, ZNF823, NCOA5, ZNF570, MS4A14, ERP44, EPHA3, INVS, ARGFX, ZNF214, TICAM2, FAR2, SNX29, HOXC6, MPHOSPH8, NIPA2, C16orf90, TMEM150C, SLC9A8, MRO, GSDMA, LGALS3, C16orf96, SMAP2,
SUGP2, ABCB5, EGF, HMMR, ZNF227, ZNF430, NYNRIN, CCNYL1, SHOC1, RAB18, ZNF383, RAB1A, FGFR1OP2, MTIF3, RTKN2, SURF4, TNFSF12, CCR4, GOSR1, CCDC83, NDUFAF2, ZCCHC13, SMIM19, SLC25A21, LRRC70,
CRYBB1, NCK1, SEC22A, MCOLN2, EDEM1, HOXC4, LIPH, CNTRL, CBY1, NCKIPSD, C1orf146, MKLN1, GPR119, CUTA, LMAN2L, CAPN7, GGTLC1, KPNA4, RETREG3, ZDHHC7, G6PC3, IZUMO1, GORASP2, PNPLA8, ZNF354A,
RABGAP1L, ASB8, SERPIND1, REST, KHDRBS2, BTBD3, ERAP1, F9, MYEF2, GSAP, ACTC1, CRP, POC5, PACSIN1, VCPKMT, TNFSF18, NEXN, CYB5R4, KRT28, ZNF706, SETDB2, TOP3B, NAGLU, FKBP5, TCEAL7,
RABEP1, HOOK1, TNS4, PDE4D, ZNF91, IRF2BP1, TDG, TEAD3, NMI, TASP1, PIAS2, KCNAB3, CEBPD, MPPE1, SLK, TASL, EXD2, BAZ2A, SKAP1, NCOA6, DCP2, ASCC1, ACKR4, TMEM87A, MCTP1,
APLP2, ERLEC1, CCDC148, LPGAT1, HMGN4, RASGRP4, MSR1, SNX32, ATP6V0E1, LHFPL4, ZSWIM2, DPP8, C1orf162, GARIN1B, IKBKG, ANTKMT, AFG1L, SLFN12L, MANEA, G2E3, DNAAF8, TMEM156, GYS1, NGEF, GPRIN2,
WDR72, CALCOCO1, TINAG, OTOR, LRRC19, MAPK1IP1L, FAIM, SPATA45, SLC12A6, DAZL, FTO, CCNB3, CTH, RFPL2, GPR137C, KLHL10, UEVLD, ATG3, ZNF334, UBN1, TRAPPC13, ANGPT1, SLFN13, TDO2, PARP16,
SPOCD1, CMAS, MYCBP, TYW1, DTWD2, HFM1, DCAF8L1, SECISBP2, ZNF514, SNN, CIBAR1, PRKAR2B, PIWIL1, OARD1, CRTC1, CTDSPL2, PTPDC1, DIPK1A, ARRDC3, CCDC24, CMA1, SOX7, DERL1, C9orf85, SLC16A4,
DDX43, AOC2, SI, TEX9, ZNF585B, FUT9, KRT12, ATP6V0A1, IFNL1, TBCCD1, CCDC90B, PPP2R1B, GOPC, SPOP, KCNU1, ZBED11, MORN5, TM2D2, SPRR4, COLGALT1, SPATA12, CPM, SCN3A, PRRT3, PIGK,
UBL3, KLK4, ZSCAN23, AGBL3, GRPR, RP9, ENTPD1, SPECC1L, ZC3H12B, C6orf47, GRM5, TRAF6, AUP1, ZNF564, HSF2BP, TOP6BL, LMOD3, ATF7, PDE3B, GNAT3, SEPTIN4, TEX55, ETV7, PINLYP, PATL1,
OTUD3, TM2D1, POLN, TMED5, HSPA12A, TRAPPC2L, ZNF226, CYP51A1, KIAA1328, SCRG1, PRSS21, LEKR1, EFHD2, ZC3HAV1L, DEFB121, ARMH1, NKIRAS1, ZNF285, MNS1, LGI1, CGAS, ANKRD17, TCEAL4, PLA2G4C, LUC7L2,
FKBP7, MYOZ1, GFM2, PDZD11, PHTF1, ABCC1, USP1, KRCC1, DNAH6, NEMP2, ERCC6, CLPTM1, TNFRSF17, HORMAD1, DEFB118, ZNF665, AP3S1, METTL6, SRGAP3, ZNF875, VPS4B, ANKMY2, ZNF713, CCDC30, SRGN,
SYCP2, RAPGEFL1, CYFIP1, DNAI3, DERL2, ARL15, DRC7, GCC2, RIC3, SPRED2, CHCHD7, KLF10, TOR1AIP2, SLAMF1, PMFBP1, VGLL3, ZNF385A, PLAAT2, ZNF442, PARD6B, RXFP1, SLAMF6, CCDC9, ATP5MJ, INCA1,
ATP5MC2, FBXL12, TMEM41B, WFDC11, PTPN1, LMTK3, C1orf21, SPRED1, GJD3, CBR3, KDM4C, ZKSCAN8, DSTN, DTX3, CPA3, HGF, DRC2, PIGF, NSUN7, ATP12A, RCAN2, UBE2G2, RARA, CNTNAP3B, DPM1,
TNMD, IL36G, BOLA3, TUBB2A, MASP1, AMER1, CCR7, ZNF572, RMDN1, AKAP19, HNRNPUL2, ZNF83, TEF, STAG1, UGP2, PEF1, PRRG2, ALG10B, PDIA2, KRT35, ANKRD34B, SUCLA2, VNN2, HLA-DRB1, RBMS1,
AZGP1, ZNF728, SIGLEC10, LY96, PLEKHA8, MMP25, TSPAN6, FBXO30, PPFIA1, FAM217B, DYM, TMC7, THAP5, CCL1, CHAC2, DAW1, POLR2M, ECI2, NUPR2, USP18, EPC2, COQ10A, EGFR, PLA2G15, FAM47B,
PHEX, ARMC6, UTP14C, GALNT5, TMEM130, FOXA3, IFT38, PLG, SMARCAD1, EOMES, CD1C, FHL5, GALNTL6, HOMER1, ARPP19, RHOC, TDP1, CST11, PLA2G12B, UQCC5, SYNC, HIBADH, SLC16A7, CENPQ, C21orf140,
IFT56, RNF10, FDCSP, ART3, SPNS1, ZNF607, CDADC1, CGGBP1, CAPZA2, MED16, MSL1, KITLG, ADI1, APOOL, PMS1, RUNDC1, ITCH, NDUFA12, MIPOL1, HYLS1, PDP2, MARK2, TBC1D10B, RIIAD1, CAST,
SGCZ, ENTPD2, SPINK14, HDAC9, NCOR1, UBXN1, CLCC1, STK39, SLC22A25, TEAD1, TTC31, GDF1, EEF1AKMT1, MICAL3, CCDC93, ZFYVE9, STMN2, AP1G1, MOGAT1, MCMDC2, PLP2, SPINT4, PRKAG1, HTR1F, FUCA2,
TPK1, PDPR, CLEC4M, ZNF101, BCHE, TCEAL5, VANGL1, DORIP1, CALN1, ESRP1, SREK1, CADM2, KAT2A, KCNJ10, GJB7, ZNF28, THAP12, NOS1, CCNY, SLC25A25, AADACL3, UCK2, LRRC37B, PARP2, MAP2K5,
LITAF, BET1, FUBP1, DAP, OOEP, MED25, KIF3A, TFPI, RFPL1, C8orf34, MLX, EFNB2, PIK3R4, TXNDC16, CD244, MTERF3, PITPNA, CIMAP3, UGT1A4, PABPC5, TMEFF2, CYP8B1, TMEM216, IMPG1, NRAS,
ORM1, MON2, HCFC1R1, RBM12B, FAM168A, CX3CR1, CDC42SE2, CDK8, EYS, TCF12, TMEM128, PLA2G12A, SYNJ2BP, RETREG1, LCE3C, ECI1, DIPK2B, STX2, TAF13, SULT1E1, DENND1C, SLFN5, TWSG1, GSDMC, GABARAP,
DRGX, NR1I2, EHBP1, MTTP, P4HB, MT1F, TP53BP1, COPRS, KIAA1586, PIN4, IL1RAP, CXCR1, GJA10, NT5C2, TRIM26, ZNF229, MPV17L, GNPDA1, NPFFR2, CAPNS2, ZBED8L, MATR3, INPP5B, GLRA2, ZNF22,
USP51, CCDC32, RLN3, ERCC6L, SPATA17, ANKRA2, PMM2, TAAR8, TMOD2, TMEM244, ELAVL3, ZNF841, MAP2K4, PAAF1, RGSL1, ZNF441, RFC1, PRRT4, RTCA, MRPL11, EXO1, CHMP4C, ST6GALNAC3, FBXO43, APBA2,
TAS2R7, LIN28B, INKA2, PP2D1, CRISP1, ALG5, LEPROTL1, LYVE1, TMEM72, PRSS22, MORF4L2, YIF1A, ZNF76, SCGB1D4, NR1D1, CFAP97D1, GDPD2, MRPS18C, C1GALT1, LINGO2, CIITA, FIS1, ANGPTL7, HSD11B2, TMPRSS11B,
NEUROD2, GUCY2D, ADORA2A, DNAJC10, SEMA3D, NMS, HUNK, TAL2, CCDC117, UBE2D2, SRCIN1, STARD8, VAMP4, TLK1, TEX19, DTX2, CHD2, MTF2, TGFBR3, CREBBP, RNF31, EDRF1, AIMP1, TNP2, CKAP4,
FAM81A, ZNF557, NKAPD1, ODAPH, RAB34, KATNBL1, PCDHA4, BMF, KRT36, STAC2, IAH1, LRRC40, DDX19A, HIF1AN, KRT14, TM4SF20, C1orf141, ARHGEF38, SHCBP1, SMPD3, ACSL3, SLC17A7, PPM1F, SH3KBP1, SLC26A7,
FAM171B, MS4A7, PIP4K2B, TM4SF1, ZCWPW2, FAM25A, LIN54, P2RY13, MAT2B, XKRX, UGT3A2, IDS, ZDHHC13, TMEM167A, TGIF1, STAM2, P3H4, RTL4, FAM76B, SLC25A45, GCFC2, PIK3R3, OPTN, GINM1, OSBPL8,
TMEM161B, RMND5A, CRBN, H2AC11, CD48, NOSIP, DLD, MBD4, YLPM1, SNTA1, TUBG2, SEC14L3, COG6, AKAP14, CUTC, GABRA2, UBE2B, KLHL22, GIN1, FKBP8, WFDC10B, DENND5B, C11orf16, LIPT1, RND2,
FER, SMIM24, TRAFD1, SPTLC3, RNF6, MAPDA, ZNF844, ARHGAP19, LRRC57, SLC44A3, SLC5A5, DNAJA4, ZNF681, KRT32, HORMAD2, DESI1, KRT27, KLHL11, DMWD, ZNF528, ABCA4, AXDND1, ZNF556, SEC14L4, CCDC179,
ASB12, INTS13, BAZ1A, MUCL1, MRPL54, SOCS3, NCMAP, COG4, ZNF221, ZCCHC10, LSM14A, SMIM20, PJVK
